Organism: Homo sapiens
Source: miEAA, GO Annotations indirect mature

microRNAs (76):
hsa-miR-548as-3p hsa-miR-5697 hsa-miR-15b-5p hsa-miR-199a-3p hsa-miR-4776-3p hsa-miR-200c-3p hsa-miR-190a-3p hsa-let-7b-5p hsa-miR-603 hsa-miR-181b-5p hsa-miR-4799-5p hsa-miR-5680 hsa-miR-4715-3p hsa-miR-155-5p hsa-miR-1-3p hsa-miR-1305 hsa-miR-548ap-3p hsa-miR-103a-2-5p hsa-miR-4495 hsa-miR-153-5p hsa-miR-1206 hsa-miR-30b-5p hsa-miR-3941 hsa-miR-26b-3p hsa-miR-296-5p
hsa-miR-548aa hsa-miR-17-3p hsa-miR-1277-5p hsa-miR-195-5p hsa-miR-106b-5p hsa-miR-586 hsa-miR-26b-5p hsa-miR-329-3p hsa-miR-548t-3p hsa-miR-548ay-3p hsa-miR-203a-3p hsa-miR-4789-5p hsa-miR-5007-3p hsa-miR-30d-5p hsa-miR-3182 hsa-miR-335-5p hsa-miR-4652-3p hsa-miR-186-5p hsa-miR-200b-3p hsa-miR-425-5p hsa-miR-4465 hsa-miR-362-3p hsa-miR-4789-3p hsa-miR-19b-1-5p hsa-miR-8485
hsa-miR-30c-5p hsa-miR-1236-3p hsa-miR-1297 hsa-miR-16-5p hsa-miR-9-5p hsa-miR-335-3p hsa-miR-5683 hsa-miR-21-5p hsa-miR-125a-5p hsa-miR-548at-3p hsa-miR-5585-3p hsa-miR-3064-3p hsa-miR-6853-3p hsa-miR-3133 hsa-miR-30e-5p hsa-miR-24-3p hsa-miR-7844-5p hsa-miR-5011-5p hsa-miR-30a-5p hsa-miR-33a-3p hsa-miR-6740-3p hsa-miR-498-5p hsa-miR-2053 hsa-miR-377-3p hsa-miR-26a-5p
hsa-miR-302c-5p

microRNA set: endothelium development (GO:0003158)
